Compound: JNJ-5207852
Species: Homo sapiens
Database: Probes & Drugs

Targets (4):
- RAD52 (RAD52 DNA repair protein): biochemical pActivity 4.99
- HRH3 (histamine receptor H3): antagonist; biochemical pActivity 9.2; cellular pActivity 9.4
- SIGMAR1 (sigma receptor chaperone 1): biochemical pActivity 5.93
- ACHE (acetylcholinesterase (Yt blood group)): biochemical pActivity 5.5
